Compound: PD089692
Species: Homo sapiens
Database: Probes & Drugs

Targets (11):
- CHRNA1 (cholinergic receptor nicotinic alpha 1 subunit): cellular pActivity 7.55
- CHRNA3 (cholinergic receptor nicotinic alpha 3 subunit): cellular pActivity 8.11
- CHRNA4 (cholinergic receptor nicotinic alpha 4 subunit): cellular pActivity 7.08
- CHRNB1 (cholinergic receptor nicotinic beta 1 subunit): cellular pActivity 7.55
- CHRNB2 (cholinergic receptor nicotinic beta 2 subunit): cellular pActivity 7.52
- CHRNB4 (cholinergic receptor nicotinic beta 4 subunit): cellular pActivity 7.08
- CHRND (cholinergic receptor nicotinic delta subunit): cellular pActivity 7.55
- CHRNG (cholinergic receptor nicotinic gamma subunit): cellular pActivity 7.55
- SLC6A2 (solute carrier family 6 member 2): cellular pActivity 5.46
- SLC6A3 (solute carrier family 6 member 3): cellular pActivity 5.99
- SLC6A4 (solute carrier family 6 member 4): cellular pActivity 5.64
